Organism: Homo sapiens
Source: Human Phenotype Ontology gene annotations

Genes with this phenotype in their diseases (14):
- ABCA12 (ATP binding cassette subfamily A member 12): Lamellar ichthyosis (ORPHA:313, very rare)
- ALOX12B (arachidonate 12-lipoxygenase, 12R type): Lamellar ichthyosis (ORPHA:313, very rare)
- ALOXE3 (arachidonate epidermal lipoxygenase 3): Lamellar ichthyosis (ORPHA:313, very rare)
- ASPRV1 (aspartic peptidase retroviral like 1): Lamellar ichthyosis (ORPHA:313, very rare)
- CYP4F22 (cytochrome P450 family 4 subfamily F member 22): Lamellar ichthyosis (ORPHA:313, very rare)
- FGFR2 (fibroblast growth factor receptor 2): LADD syndrome 1 (OMIM:149730)
- FOXE3 (forkhead box E3): Congenital primary aphakia (ORPHA:83461, occasional)
- LIPN (lipase family member N): Lamellar ichthyosis (ORPHA:313, very rare)
- NIPAL4 (NIPA like domain containing 4): Lamellar ichthyosis (ORPHA:313, very rare)
- PRDM5 (PR/SET domain 5): brittle cornea syndrome 2 (OMIM:614170, 4/8); Brittle cornea syndrome (ORPHA:90354, frequent)
- SDR9C7 (short chain dehydrogenase/reductase family 9C member 7): Lamellar ichthyosis (ORPHA:313, very rare)
- SULT2B1 (sulfotransferase family 2B member 1): Lamellar ichthyosis (ORPHA:313, very rare)
- TGM1 (transglutaminase 1): Lamellar ichthyosis (ORPHA:313, very rare)
- ZNF469 (zinc finger protein 469): Brittle cornea syndrome (ORPHA:90354, frequent)

Phenotype: Corneal perforation
A rupture of the cornea through which a portion of the iris protrudes.
Identifier: HP:0100583
Synonyms: Iridocele
Parent terms: is a Abnormal cornea morphology
